Set: decreased CD4-positive, CD25-positive, alpha-beta regulatory T cell number
Species: Mus musculus (genes given as human orthologs)
Database: Harmonizome dataset MGI Mouse Phenotype Associations 2023
Description: a reduction in the number of the CD4-positive, CD25-positive T cell subset which regulates overall immune responses as well as the responses of other T cell subsets through direct cell-cell contact and cytokine release (Mammalian Phenotype Ontology, MP_0010169)
Set type: phenotype
Association: gene-phenotype associations from phenotyping studies of knockout mice
Measurement: association by various assays depending on phenotype

Genes (16):
- GMDS (GDP-mannose 4,6-dehydratase)
- CD38 (CD38 molecule)
- IL2 (interleukin 2)
- BATF (basic leucine zipper ATF-like transcription factor)
- CARD11 (caspase recruitment domain family member 11)
- ZAP70 (zeta chain of T cell receptor associated protein kinase 70)
- FOXP3 (forkhead box P3)
- CD27 (CD27 molecule)
- RASGRP1 (RAS guanyl releasing protein 1)
- PTPN6 (protein tyrosine phosphatase non-receptor type 6)
- IKBKB (inhibitor of nuclear factor kappa B kinase subunit beta)
- ELMO1 (engulfment and cell motility 1)
- THEMIS (thymocyte selection associated)
- DIAPH1 (diaphanous related formin 1)
- ITK (IL2 inducible T cell kinase)
- IKZF1 (IKAROS family zinc finger 1)
